# GRIN2C

Organism: Homo sapiens
Source: miEAA, NPInter mature

microRNAs (6):
- hsa-miR-6893-3p
- hsa-miR-328-3p
- hsa-miR-187-3p
- hsa-miR-1249-3p
- hsa-miR-370-3p
- hsa-miR-874-3p
